Organism: Rattus norvegicus
Source: Gene Ontology annotations
Aspect: biological process
Evidence codes: IEA electronic annotation; ISO sequence orthology; ISS sequence or structural similarity

Genes annotated directly (5):
- Abl1 (ABL proto-oncogene 1, non-receptor tyrosine kinase): acts upstream of or within, ISO | involved in, IEA
- Abl2 (ABL proto-oncogene 2, non-receptor tyrosine kinase): acts upstream of or within, ISO | involved in, IEA
- Fgf8 (fibroblast growth factor 8): involved in, IEA; ISO
- Sox11 (SRY-box transcription factor 11): involved in, ISS; IEA; ISO
- Sox4 (SRY-box transcription factor 4): involved in, ISO

Genes annotated directly: acts upstream of or within, ISO (6):
Kdm2a, Afdn, Cdh2, B9d1, Tmem231, Emx1

Further genes annotated to more specific terms (24):
- Wnt11 (Wnt family member 11)
- Tubb4b (tubulin, beta 4B class IVb)
- Fgf2 (fibroblast growth factor 2)
- Dspp (dentin sialophosphoprotein)
- Lef1 (lymphoid enhancer binding factor 1)
- Bmp2 (bone morphogenetic protein 2)
- Tgfb1 (transforming growth factor, beta 1)
- Bccip (BRCA2 and CDKN1A interacting protein)
- Arx (aristaless related homeobox)
- Smad2 (SMAD family member 2)
- Tubb6 (tubulin, beta 6 class V)
- Wnt4 (Wnt family member 4)
- Insm1 (INSM transcriptional repressor 1)
- Ift80 (intraflagellar transport 80)
- Tubb4a (tubulin, beta 4A class IVa)
- Tubb5 (tubulin, beta 5 class I)
- Fam20c (FAM20C, golgi associated secretory pathway kinase)
- Mir875 (microRNA 875)
- Ascl1 (achaete-scute family bHLH transcription factor 1)
- Rfx6 (regulatory factor X, 6)
- Dlx3 (distal-less homeobox 3)
- Map1b (microtubule-associated protein 1B)
- Tubb3 (tubulin, beta 3 class III)
- Pax4 (paired box 4)

GO term: neuroepithelial cell differentiation
The process in which epiblast cells acquire specialized features of neuroepithelial cells.
Identifier: GO:0060563
Parent terms: is a columnar/cuboidal epithelial cell differentiation
Child terms with annotated genes: neuroendocrine cell differentiation (11); odontoblast differentiation (14)
